Organism: Homo sapiens
Source: GTRD 20.06 (part 3 of 4)
Method: at least one ChIP-seq meta-cluster of the factor in the promoter, -1000 to +100 bp from the transcription start site

Bound genes, continued:
FBXW9, LNX1, MIRLET7I, ENSG00000255949, KAT14, ENSG00000261553, RAB6A, PLEKHG2, GRN, EYS, LTBR, COG3, CCDC13-AS2, RNU1-148P, DPH2, CCNT1, BAG6, OGFOD1, SOCS6, ENSG00000215838, OR4K17, H2BC15, CCSER2, TMEM18, IGSF1,
C1orf210, CCDC121, MIR4521, RANBP6, FAM110C, TRAJ41, CCDC88A, ZBTB14, ARMC8, MNAT1, RN7SL299P, RPL3, DUSP23, INTS10, ENSG00000276397, SELENOM, COPS4, LINC02524, ENSG00000270708, MECOM, EIF3M, RPL30P13, ENSG00000230310, AC106028.4, ENSG00000253198,
USF3, ENSG00000279407, AL117332.1, ENSG00000216966, ENSG00000254554, RNU6-436P, PNP, NUDT2, NEMF, FBXO28, YIF1B, RNU5E-4P, COX7B, AC104819.3, FBXO11, ATP5F1D, RFESD, AC012368.2, VMA12, ENSG00000256803, WDR18, AL357033.3, AC134772.1, ARRDC3-AS1, PPP5D1P,
VRK2, RTF1, CORO1A, FBXO41, MTCO1P18, CDKN1B, ZRANB3, ENSG00000258568, INPP4B, USO1, PSKH2, ENSG00000253320, ENSG00000226965, AC010504.1, UBE2I, ATP5MF, VEGFA, MDM4, SF1, AGL, CCNC, ENSG00000272459, LPXN, STK38L, PSD4,
NEPRO-AS1, HAGH, SULT2B1, HOXA-AS3, HMGA1, ENSG00000128438, ENSG00000260572, MYCBP2, LINC00578, KDM8, OGDH, ULK4, SLC25A19, TTC41P, SLC35B4, AC104123.1, LINC00856, LINC01353, PCDHA7, GTF3C5, SETD3, ATG16L2, HDAC4, AL139099.4, ENSG00000148362,
ALKBH7, SMCR8, LINC01695, TMT1A, KRT10-AS1, TXNRD1, XNDC1N, EPS8, SNORA7A, OR5M6P, NUGGC, CLDN12, ACVR1, ZNF782, SETDB2, AC079866.2, AFG3L2, TTC5, CEP20, ASAP1, BICD1, LAMTOR5, SLC26A1, ENSG00000251288, MRPL51,
SRPRB, BAZ2A, MMS22L, ENSG00000278454, ENSG00000280214, SLC12A9, ENSG00000235494, ROM1, AC091173.1, ENSG00000283189, PEX19, BANP, RNU6-563P, RGS9, TRIM39, CIT, TIMM13, HNRNPH1, ENSG00000171570, INTS4, GTPBP1, PFDN1, APC2, UBR4, ALOX12P2,
TMEM217, ZC3H12A, ZNF280C, PDZRN3, GNL1, SMIM7, PGRMC2, MYG1-AS1, RN7SL326P, ENSG00000248996, AC009654.1, MIR3680-2, ATP6V0D1-DT, TDG, SNORA70B, NR2F2, SEPTIN7P13, ENSG00000224616, DPEP2, EEPD1, TK2, LMO7, LINC02909, AL031432.3, AL592071.1,
ZNF350, ENSG00000223398, TRAFD1, DCAF17, SIDT1, GTF2IP12, ENSG00000234695, ENSG00000203804, SNHG16, LINC01520, CHLSN, TMX2, FCRL2, ENSG00000205596, KRT19P2, SLC25A11, ENSG00000226005, ENSG00000234967, RCBTB1, USP3, ALG10, STK35, DNAJC25, FUBP1, ZNF518A,
SYCE2, ENSG00000264281, PNOC, AL121845.4, ZNF569, LOC102723690, ENSG00000279259, ENSG00000271099, RIBC1, ZMAT3, RPLP1, AC112503.2, SLC25A51, ENSG00000273596, LINC02453, CEP120, RAD51AP1, COPZ1, AC044849.1, AMER1, CARF, C5orf15, SLC39A13, TPD52L1, SNHG5,
FEZF1, PRRC2B, MAN2A2, ARHGEF3, AC104564.4, CALR, RFC1, SLC30A6, PDXK, ENSG00000225949, USE1, ST8SIA3, MPZL3, ZC3H7A, KPTN, ENSG00000232015, TMEM123, B4GALT3, SMIM20, BRF1, ENSG00000279570, CREB1, C9orf43, CCNG2, RNU6-999P,
ENSG00000283519, EVI5, ENSG00000255951, TATDN1, PIK3CD, GPALPP1, ENSG00000267265, C2CD2L, TMEM115, LSR, UBE2A, KNSTRN, EIF1AY, ADI1, ZMYND8, PHTF1, BBC3, SNORD105, ENSG00000258629, MAP3K4, PARP16, GPATCH2, DUSP28, LOC124900632, ZNF184,
VPS26A, KMT2C, RASSF2, ANKRD61, TLX2, ENSG00000272645, HLA-L, KRT1, CLPB, NCR2, CCDC83, RNF212B, CAPN2, RBBP8, SLC25A16, DNMBP-AS1, RABGEF1, TAF6, OR51A9P, HASPIN, PIK3C2G, RFX3, SGTA, NUDT13, LOC105371430,
AL353708.3, SIGLEC10, FKBP9, PRSS55, CDYL, SEPTIN1, ENSG00000249129, CMC2, ENSG00000213033, CARNMT1, RPL11, RMI1, ACBD4, STAT5A, ARV1, DESI2, SLC2A8, DCTN1, SNORD60, GRM2, HSD52, ZNF8, TZMP1, RAB30-DT, CLCN1,
RN7SL302P, AC008703.1, LOC101929566, PSMC6, TM2D3, DHRS7B, PSMC2, ZNF204P, DERA, TNP2, EFCAB7, PLSCR5, GRIN2A, MAP3K13, IL2RA, FMC1-LUC7L2, ENSG00000254917, PKNOX1, CLUH, EBF1, PROSER2, HMMR, EIF2A, RNASE4, ADAMTS17,
ENSG00000255265, ENSG00000253819, TSR3, GSTA1, B4GALT6, DNAH12, MIR17HG, LINC00457, IMPG1, MIR194-2HG, H2AC12, AC074029.3, MIR8068, MVP, AC005614.1, NRROS, RPL19, AC243585.2, ENSG00000235497, AC010733.2, MMP13, PTCD1, SULT1A2, CLIC1, C2CD4A,
LPL, AL359921.2, INTS5, NUP205, DHX16, HMGCL, CEBPZ, AC005323.1, ENSG00000228801, ENSG00000260669, LPP, TSR1, ARHGEF38, GTF2E1, MICAL3, CDH18, AL132711.1, PRORP, LINC01359, NDUFB5, NUP58, FAM162A, AL627171.1, PMPCB, PLK4,
C16orf95-DT, BUB3, ENSG00000249433, DUSP22, CHD1, GTF3C3, ENSG00000226036, CXCL8, CDH2, PHIP, SEC23A-AS1, CLEC4C, HLA-DPB1, PSMD8, IPPK, MYCBP, NAT10, KIAA0319, FASTKD4, FLNA, RNU1-94P, AC012668.1, SH3BP5, FKBP11, WDR7,
TTR, ZNF773, SNORD100, STAT6, ZNF407, AC093503.1, KDM5C, ETDC, TADA1, LINC02343, RNU6-1091P, RASGEF1B, LCP2, MRTO4, YPEL5, VPS26C, PIGA, TMEM161A, GSK3A, SEPTIN7-DT, AC022916.1, PRPF40B, KIF15, ENSG00000273345, LRRC51,
PCYOX1L, ZBTB25, MIR6797, MTHFS, TANC1, SLC30A6-DT, MRPL12, PLIN1, ZNF24, SRPK1, MYO10, ENSG00000272762, PLXNA2, NUP35, ADAP1, ZNF548, ENSG00000277755, AL157817.1, BAX, CAGE1, CIBAR1P2, KRTAP12-1, STATH, ENSG00000236877, EZR-AS1,
H6PD, USP31, GRHL3, AC106744.2, CASP8AP2, SUGT1, ENSG00000250984, INO80D, BPHL, NAGPA, KCMF1, AAMP, NR1D1, SGPP1, NDC80, FBXO8, RPS27L, NUDT6, GAS5, ENSG00000235128, AKAP13, PLXDC1, DGLUCY, NCOR2, CCDC167,
GIN1, CHST8, COMMD2, ENSG00000218996, AJ009632.2, AL353796.1, ZBTB17, ENSG00000279283, AC134349.1, GOPC, FBXO34, ENSG00000234513, TAF5L, SLC67A2, ALKBH1, ENSG00000279599, PSMA3-AS1, SRGAP2-AS1, TEAD1, ZNF227, SNX2, MDH1B, ENSG00000223745, FTCD-AS1, DPH6-DT,
COL7A1, SNORD24, ZNF608, ARHGEF12, ANXA3, NDUFB6, RNF115, TMEFF2, COMT, HOXA9, DRC9, XYLT1, FAM9B, BPTF, FECH, SUGP1, ENSG00000237679, INTS6L-AS1, COL16A1, ZNF410, TM6SF1, ZCCHC9, RGMB, FLI1, CENPF,
CD1D, UTRN, AC009630.3, ENSG00000228459, LURAP1, CEP68, TBXAS1, ENSG00000274721, TRO, ATP6V0B, BLTP2, FAM133B, AC112721.2, PROSER3, PDHB, AL049748.1, CDS2, MCM7, ORMDL3, MAP2K2, ENSG00000235610, VEZT, TAF4B, ISG20L2, GYG1,
SCFD1, SSR2, MAFG, CBY1, MTIF3, UBE2Z, CTU1, EME1, RTTN, GAPT, MS4A6E, BCL7B, DDX55, PCMTD1, SNORD11, SH3BGR, NTAQ1, ENSG00000227887, AIFM2, FAM114A2, IGHVII-26-2, PROX1-AS1, VPS33A, SBNO2, IGKV3D-7,
DGKI, ZBED8L, SCIMP, SNORA17A, DGAT2L6, ANXA11, MPI, SLC11A2, DCAF1, CROT, ENSG00000271022, SBDS, PRPF38B, CNOT9, PSMD7-DT, SLC16A6, ENSG00000228432, JKAMP, UQCC3, GLMP, SNHG17, TMUB2, TCF12, AC243965.2, GRK6,
DENND1A, RGS3, B3GNT5, PCOLCE2, NOSIP, AKT1S1, AC011481.1, B3GAT3, HOTAIRM1, DORIP1, PLAA, RNA5SP122, LOC101928708, PTPN13, PDCD10, STAP2, SNX5, SLCO1B3-SLCO1B7, TMPO, ENSG00000157306, PSMD4, MIX23, PPT1, AC026471.4, ENSG00000265125,
RANBP2, TBC1D8, GMDS-DT, SGSM2, PRMT1, TCF25, ENSG00000278863, ATE1, LAMB2, CRTAP, MGAT1, ADAR, AC091271.1, LHFPL5, GPBP1, ENSG00000270024, WIPI1, TYSND1, LAX1, BLZF1, KLC1, PSMG2, ERCC5, SPATA13, HAO2,
TBC1D10B, MARK3, SP1, LINC03034, TENM4, TPR, SPPL2A, BOC, FBXL14, RAB39B, ENSG00000273433, AC036222.2, PXN-AS1, RAD50, COMMD1, EDIL3, TRAPPC3, DAP3, IGLV3-10, PPHLN1, SMAD6, ATP6V1E2, SPAG7, SNORA74D, PER2,
AC018645.3, CSHL1, TBC1D14, SPTB, ANO10, TRCR1, CNOT3, ENSG00000267110, SENP2, COPS5, PDCD6IPP2, PRH1, RN7SL328P, ENSG00000224063, ENSG00000233918, ENSG00000231392, RNU6-214P, TAF2, LYRM2, PSMC4, PRDM11, RRS1-DT, BCDIN3D-AS1, LOC105375743, AC068898.1,
KIAA0513, AC069213.1, AKTIP, ENSG00000280010, SNRPC, VIPAS39, SLFN5, MAP2K7, TDO2, ENSG00000253618, ENSG00000253603, ARPC4, TGOLN2, CDK11B, AC074044.1, ENSG00000224607, AASDHPPT, RPL19P14, ADSS1, ENSG00000260101, WDR37, ENSG00000269533, PVT1, CYLD, MIR1296,
C17orf67, SMG8, NOCT, NUP43, ENSG00000236200, ENSG00000255155, FANCM, DBF4B, RSPO2, MRPL44, VDR, CFAP410, ENSG00000259084, DSCC1, NR1H2, MSTO1, CCL3L3, METAP1D, SNU13, RAB30, C1orf105, ZBTB8A, MS4A14, FAM110A, DOCK5,
AC103993.1, CDHR2, GTPBP8, OR1X1P, SNHG7, RPS3P6, PTPRO, MIR4491, ENSG00000251003, ENSG00000250299, AP2B1, UGT2B4, ENSG00000260614, RENBP, RSRC1, AC006159.2, ENSG00000223910, LINC03046, CIBAR1, ENSG00000281641, COX8A, ARRDC1, LOC100533628, RN7SL684P, COQ8A,
UTP15, LIPT1, MTFR1L, NRN1, JMJD1C, ANKS3, PDGFA, AC007881.2, HEATR5B, PROCR, ENSG00000255331, ENSG00000266604, RIMKLB, NUCB1-AS1, AP001412.1, RBM26, AL133268.3, SIRT4, RGS20, BCR, MRPS7, AL035427.1, MARCHF2, TMED2, ENSG00000253213,
NRAV, HCG20, SERPINI1, APOM, KIAA0319L, BNIP1, NOP2, BCAS3, HSP90B1, DDX56, TNS2, KLHL8, RNU7-27P, LINC01016, ENSG00000226396, MAPRE1, ZNF491, LOC105379109, NFE4, ASTE1, GOLPH3L, H2AZ2, HNRNPA1, Z82249.1, AC002550.1,
RHOT1, FAM76B, MEIS1, ENSG00000234724, CLN6, ENSG00000267552, DNAJC19, ENSG00000278999, PDAP1, AC021678.2, ENSG00000213126, NEDD4L, RPS21-DT, SAP30BP-AS1, TXNRD2, TEX15, TACC2, ENSG00000200084, EEF1A1, RPS24, SLC24A1, MIA2, ENSG00000215483, PPP1R12B, ILK,
AC005609.5, DDHD1, CYTH1, KIF23-AS1, ENSG00000259354, ENSG00000281808, MTCO3P16, RNA5SP222, CYP2C18, ATP1A1-AS1, BTN3A2, TATDN2, LINC02577, LINC00707, NPLOC4, DNAJC27-AS1, IGLV7-46, RORA-AS1, RNU6-263P, MGAM2, ARHGAP11B-DT, ENSG00000237054, ENSG00000231648, CBFA2T2, ATG16L1,
SIPA1, RCBTB2, TIMM17B, EPN1, RNU6-34P, ENSG00000278874, PLOD3, NAA20, AGBL4, FOXP4-AS1, MAS1L, BRMS1L, IL18, EFCAB11, TCF7L2, SPRY4, MRPS27, NLRC4, ARPC5, ENSG00000279450, EXD1, CLIC2, KLHL21, RFX5, AHI1-DT,
MYH13, PEA15, POLH, ENSG00000279613, SORD2P, MIR6078, SNRNP200, SEPTIN11, CYB561D1, ENSG00000227038, LRP12, ENSG00000271991, SMURF2, H2BC12, ETFDH, ENSG00000251445, CYB561D2, ENSG00000280331, RAB3GAP2, CATIP, AP001198.2, PAIP2, SMIM19, CCNT2, LINC01909,
RNF146, RCCD1, PPP2R3C, TMEM130, AL121890.5, AC123595.2, GABPB2, TPM4, CENPP, MAB21L1, TRAJ17, ENSG00000249898, ENSG00000241913, STX5, WWOX, CNTRL, CHD4, INPP5B, ENSG00000226986, PRIM2, AC092265.1, ACD, PIGBOS1, LINC02395, GNG2,
RETREG3, UEVLD, HOOK2, ARHGAP17, MAK16, SNORD114-28, POMK, PIGT, GZF1, ELOVL1, FBXL19-AS1, ENSG00000230312, MIR106B, GADD45B, ANGPTL6, FAM185A, RFFL, DDA1, MREG, CCT7, ENSG00000213904, AC106874.1, DDX18, EIF3A, MIR4435-2,
SLC9A9, DDR1, AC026495.1, AL390294.1, RSRC2, HNRNPA3P17, FHIP1B, C1S, MAP2K6, TTC12, AATF, UBFD1, LINC00343, FPR1, CCDC141, ZNF8-ERVK3-1, PBLD, AC005757.1, ENSG00000277966, ENSG00000259467, NF1, THOC1, SDR39U1, BAG4, ZKSCAN5,
PKN2, RHCE, UNK, SNW1, MADD, C11orf40, CCDC122, ASAH1, MTCO1P39, YBEY, OAZ1, DLG1, MYH9, RBM26-AS1, TXNL1, SENP1, GRK4, NDUFAF4, GTF2F1, ARAP1, AC051619.8, C1QTNF6, AC133961.1, ATP2B1, AGBL5-AS1,
FDXR, MT1X, FKBP8, UBE2Q1, FRG1HP, DOHH, BRWD1, GATB, ENSG00000231236, RTCA, BAZ1B, GOLGA4, COQ10B, LY86-AS1, TIALD, ERAP2, C15orf40, ATG14, EPRS1, CRIM1, ENSG00000235629, ANKRD11, ENSG00000279086, ENO1, MIR93,
MAP1LC3B, MKLN1, STAG1-DT, APEH, C2orf92, LINC02532, CFDP1, AC002064.2, LINC02057, MIR3681HG, COPS8-DT, CDKAL1, SNORA21, ENSG00000229947, AC004982.1, ABALON, TRIM38, PTPN4, WDR19, H2AC10P, ENSG00000259641, C20orf96, ZCCHC17, MRPL47, CDC20B,
MINDY2-DT, ILF3-DT, TPP1, ENSG00000280129, ZNF449, STAG2, RRN3, ENSG00000254079, ENSG00000240427, TBCB, RBP1, LOC124902453, AC027288.1, DYSF, FNTA, AL049870.3, ENO2, POR, UBA5, RNU2-56P, IGKV1D-43, MAT2A, PRDM2, VPS54, SPAG8,
RRP36, ENSG00000260742, CITED2, RPL22P16, ABCC5-AS1, ZNF614, MTRES1, FBXO38, HTATIP2, RPTOR, SET, TMEM248, ZNF8-DT, ARRDC4, SMG1, ZNF395, DNAJC9-AS1, ENSG00000249372, DRAM2, AC132872.3, NRP1, AC116914.1, TRPC4AP, LINC03143, CDK7,
CHMP5, PCBP4, NDUFB2, RNU6-643P, CDKN2C, HAPLN1, LOC100419512, DCSTAMP, C1orf216, PPP1R11, LOC124900397, PDCL3, FAM86B3P, MON2-AS1, CHIT1, FEZ2, SIPA1L2, ENSG00000272869, YME1L1, AC103702.1, GFI1, RNU6-474P, RPGRIP1, STRAP, WDR74,
MTBP, TPRA1, NDUFA13, ENSG00000228044, OR2AI1P, LOC105377543, LRP10, DYRK2, HIBADH, HLA-E, RN7SL391P, ENSG00000277599, GH1, RN7SKP259, HDAC7, IFT46, ZNF821, ENSG00000272677, ADISSP, ATP5MC1, ARFIP1, TMC8, YTHDF2, AL158071.4, RBM14-RBM4,
NDUFA7, DST, COA6-AS1, VWA8-AS1, SLFN12L, LARP4, AF106564.1, KRT5, NUBPL, WDR55, MVB12A, GOSR1, TBC1D10A, SLC33A1, ZNF511, EXOC2, LZTFL1, ZNF503-AS1, RBMXL3, SEC61G-DT, RPL13AP26, GRAMD4, LOC100420801, TRA2A, ARHGAP27,
EEF1B2, TCTN1, NDE1, MIR3925, ENSG00000243501, AL121761.1, HOXC4, YTHDF3, LINC02241, BECN1, DNAJC17, NINJ2, ENSG00000215846, ENSG00000283590, CA10, ATP5PB, FAM187A, ATMIN, PMPCA, IFI27L2, LCLAT1, ZBTB35, RPL8P5, ENSG00000283625, CCDC18,
ENSG00000248275, ENSG00000257275, UBR3, DAB1, AL020997.2, AC004771.3, ARRDC2, INTS7, DLST, NFKBIZ, MRPS25, IGKV1D-8, ZNF84-DT, ENSG00000257894, EHHADH, MIR4536-1, NRDC, CCT5, HNRNPR, SLC4A1AP, ANKRD39, MED27, C12orf57, COA1, TMEM143,
TTC22, PTPN1, SAMD13, WDR41, RN7SKP192, AC017104.1, ZSWIM7, TOP3A, NUCB1, DUSP13B, ENSG00000259621, CRYGS, KPNA3, CYTIP, CRTC2, BCL9, RNU6-1257P, STX8, RNU6-317P, AC012615.1, ENSG00000272523, IFI44, FOXN2, SNORD19B, ENSG00000234518,
FBXO15, NFE2L3, DNAAF3, ENSG00000230098, CAPN8, TSLIG2, SEMA4D, RHOB, CARHSP1-DT, ZCCHC7, MED29, MGST3, MAPKBP1, ARK2N, RPL18A, FBXL13, NPHP1, VCL, AC073314.1, ENSG00000280817, DNAL1, PMFBP1, SDAD1P1, ESCO2, DPH5-DT,
MYCBP2-AS1, ZNF525, ZNF354A, HLA-DMA, TANK, LRMDA, RAB7A, TIMM29, ENSG00000265342, ENSG00000268975, B3GALNT2, ENSG00000259088, BANF1, LOC100507250, MKNK2, ADGRL2, NCAPD2P1, SLC35E4, ENSG00000259238, GABARAPL2, PRPF18, SIKE1, LINC01569, AC011939.3, AL589765.2,
ACIN1, AL451070.1, MIR124-2HG, SNX10, JAG1, THOC6, UBA52, RPL36AL, MRPL37, AC004771.2, SLC10A5P1, SEC24B, ENSG00000278592, CHCHD7, ASTN2, UBE2E1, SCGB1D4, AL360270.3, SNORD20, CDKN2AIP, UBAC1, ENSG00000203546, PTGIR, TBX2, UNC13D,
CPEB4, MAMSTR, ENSG00000229388, MCM8, LINC02980, METTL26, NUDCD2, SLCO6A1, DCLRE1B, PLA2G6, ASB8, GFOD2, DSN1, TMEM39A, ENSG00000229048, GGH, UBE2V1P4, ENSG00000235910, ENSG00000235944, HACE1, AC114956.1, CCDC134, NRL, LRRC7, BCL2L11,
CD101-AS1, COLQ, BYSL, ELOA-AS1, DYNC1LI2, POLR2B, LINC01859, AP000365.1, DNAJC27, ENSG00000267533, ENSG00000263293, ENSG00000236811, HOXA11, CARD6, MTERF1, HSPA14, ENSG00000259722, IL15RA, INO80, RNASET2, STUB1-DT, EIF2B2, DDC, AL139807.1, GPHRA,
SMOX, ST3GAL5, RFC4, PLK1, AC006974.1, KRTAP2-4, SNORD114-22, ANAPC13, MPHOSPH8, FLII, ACOX1, ENSG00000234099, ENSG00000244247, POLE2, MRPS5, KPNA4, CWC25, WEE2-AS1, SUPT6H, AP000350.5, ZNF862, AC005381.1, ZNF250, PRKAR2B, RNU6-899P,
ME1, SOX6, RPS2, AC008572.1, ENSG00000260472, RP1, SPDYA, CCDC38, GARIN2, CRLF1, CCDC117, ITGB7, RSRP1, ENSG00000249486, SNORD84, IL12RB1, ENSG00000236504, ZNF260, C19orf25, HIF1A-AS3, CD180, ENSG00000263370, HEMGN, TRUB2, ENSG00000227036,
RIOK2, SSU72-AS1, SPHK2, RIOK3, HDAC9, HNRNPAB, ENSG00000224620, RPL11P1, ENSG00000223897, EIF3J-DT, RPS13, DNER, GCA, ST3GAL2, TCP1, HELLS, CNBD2, ZNF613, WASHC5, USP37, BSDC1, OMA1, ENSG00000266304, IGLV5-48, RNU6-176P,
SCAF1, ARMC2, ABI3, MILIP, RNU1-141P, SNED1, AKAP3, SNAPIN, RPL32P3, NINL, TEPSIN, TJP2, SORBS3, PRR29-AS1, ZNF594, NTAN1P2, WIZ, AC090340.1, PALB2, ENSG00000255469, GEM, LTB4R2, DMTN, CFTR, DCAF16,
MMS19, PPIG, PDE11A, ENSG00000273297, PRECSIT, ENSG00000279471, CCNDBP1, MS4A8, SLC7A6OS, CANX, DDIT4-AS1, ATP5MJ, SH2D6, AC023669.1, COPS3, MANCR, VMP1, POLDIP3, TRHR, ENSG00000257512, EIF3H, ENSG00000215067, VASP, DYNLRB2, PRMT5-DT,
DSTYK, SAMTOR, ENSG00000233797, ARHGEF37, TMEM267, LOC105373314, AC011773.1, RNU6-822P, MPV17L2, HSPH1, ENSG00000280991, TSPAN8, GSTO1, SAFB, UFSP2, NLN, TMEM222, GIT2, PPAN, F11R, ODR4, CYP2U1-AS1, GPR39, SHF, CEBPZOS,
LOC124903956, TNPO3, ENSG00000225209, ENSG00000236124, FADS3, ENSG00000258752, SEC61B, AC013549.3, TRABD, HECTD2, TFB2M, C1orf159, TFG, ENSG00000184423, GOLGA1, SYTL2, ENSG00000235021, ZBTB7C, ARHGEF26, RNASEH2B, ENSG00000253695, TRIP12, RSPH3, AC011815.1, LOC124901168,
FUZ, ZBED5-AS1, CCNI, DNA2, BCL2L1, AL023803.3, ENSG00000269388, LINC02168, STYXL1, MXI1, TXLNGY, ZNF311, BBOX1, MNS1, UNC79, MLKL, AC004584.1, ENSG00000267280, ATP11B, DNAJB11, TMEM191A, ARHGEF7, ENSG00000275693, SMOC1, RNA5SP146,
ENSG00000197536, HDAC8, ASB5, ATR, PPP1R37, ZNF736, AP3S1, NADSYN1, ZNF322, LOC124904154, MIR5706, BSCL2, CREB3L3, AC005618.1, DPYS, CCDC51, HMGN1P9, FRS3, ENSG00000231102, TOP1MT, AKAP19, ENSG00000231211, KHDC1, CYP4V2, TBC1D32,
DNAJB1, MAPK8IP3, PANK2, ANGEL2, ZNF705A, AC010809.3, RNVU1-3, TPCN2, CYB561, LDLRAP1, LAMB4, S100PBP, AC016866.2, PLXNB1, IFI44L, OGFOD2, ABCA3, STX2, PSMC3IP, CNBP, TBX10, PNLIP, SOX14, AC011586.1, CDK4,
ZNF561, ZCWPW1, GTPBP6, ENSG00000213368, NT5C2, RNU6-277P, ENSG00000235967, ATP2C2, CYP4F3, LIN7C, VPS11, SFI1, DTD2, CYP26B1, ADH4, EOLA2, CNTLN, RNU2-8P, KRT80, CNOT4, MIR554, TRIM47, TIMELESS, CYP3A5, ENSG00000234332,
FOXP4, INSC, SRP14, TAF10, STRADB, CFAP100, DPH3, RPIA, AC100807.2, PHACTR1, MTFR1, QSOX1, RN7SKP37, HTR1D, CFL1, PSMD11, RBM28, MRPL19, YIPF6, LRRTM2, PSMB7, MIIP, AL162591.2, CIDEB, VPS50,
LINC01929, FAT1, ENSG00000232212, MRPL46, TMEM125, TMEM102, AC007029.1, BTK, COA4, ZBTB7B, BRD3OS, SLC23A3, SF3B3, TSLIG1, CACTIN, ENSG00000267658, AC254633.1, MS4A1, AL008635.1, RRP12, RDH13, ENSG00000245330, AL121894.2, ENSG00000235790, AC048344.4,
MRPL34, ENSG00000240216, HECW2, ACP3, SERINC1, GINS1, CSNK1A1, GPAT4, SVIL, ATP23, LOC124900217, ENSG00000120709, CLTCL1, APOO, NAA60, AMDHD2, ENSG00000262879, LOC101928053, EBNA1BP2, ENSG00000265453, RFC5, ALAS1, ENSG00000254120, LOC101927687, ODAD3,
PAAF1, ENSG00000231328, LUCAT1, ENSG00000184617, AC118754.2, APOL2, DDX10, ENSG00000215120, LINC02321, UBE2T, TBCK, OR4K2, RGL2, ARIH1, FKBP7, EML3, PLS1, PCIF1, PPP4R3B, ENSG00000257155, NDUFV1-DT, PHF10, MTREX, LOC124903629, ATAD3B,
SNORD15A, COL6A4P1, PCAT19, FAN1, CCT8, ICA1L, ENSG00000212127, AL121944.1, GPC3, AL034428.1, ACY1, ABLIM1, IL17B, PPAN-P2RY11, TBL3, RBPJ, CPSF6, SLC4A4, NNMT, COQ2, TSPAN10, AC079801.1, CNTNAP2, CREBL2, PSMD3,
NIPSNAP2, ENSG00000259775, CNTNAP4, TUBAP10, BCAS2, TRIM65, MMACHC, RPS10, C3AR1, AC135050.5, SMIM3, EMC4, AL669970.2, CIC, SHPRH, TMEM167B, RASGRP3, PKHD1L1, ZNF823, METTL2B, ENSG00000266997, ENSG00000250322, ERVFC1, RPL7P30, ACAT2,
ENSG00000253546, SCARNA16, HJV, CRYM, ENSG00000265758, RN7SL304P, NCDN, NFKB2, VCPIP1, ZNF143, ENSG00000116957, NUMA1-AS1, CCDC34, ENSG00000238287, LINC01227, ESRRA, SCG5, ENSG00000230021, RNU6-316P, PRKCH, TRMT9B, RNF212, PDE4D, AGA, ENSG00000183929,
COQ5, CDIPTOSP, AL137856.1, LOC100421513, AL132857.1, HAO2-IT1, ENSG00000228286, ZBTB3, EFL1, PTGER2, PTK2B, PMM1, MED18, NAA50P2, CHRNA6, MRPS18C, ENSG00000231881, XPO7, AP003064.1, MTF2, NRXN1, ABRACL, DGCR8, RN7SL2, LINC01919,
CD46, BBIP1, ENSG00000272822, ANO3, MRPL30, GLA, SERP1, ENSG00000251685, GDI2, GSN, DHX58, TXN, AC008761.1, ENSG00000248978, SIPA1L1, SRGAP2, GGCX, NFE2L1, LIN52, SSTR5-AS1, DDX3Y, ARHGEF16, LRRC49, LYRM7, PPP4R3A,
ENSG00000266904, EXOSC8, TOMM40L, ZW10, CHGA, TENM3, DCP2, LINC00836, ENSG00000260170, ENSG00000260608, MIR4710, ENSG00000188185, PDS5A, FMC1, HDAC10, PFKFB4, EFNA5, RPA3, ENSG00000218459, FBXO4, MEIS2, ENSG00000234689, SPACA6, FOXO3, GPR155,
AC003666.1, SELENOP, STX7, ENSG00000144455, MAIP1, NABP1, RNA5SP44, DNAJC14, IDS, VNN3P, HMGCS1, GNAS-AS1, NSMAF, ENSG00000267733, ENSG00000254732, AC015849.2, ENSG00000263212, LINC01258, KCNQ5-AS1, ATP6V0D1, MGAT5, MYO6, OR4X1, CD36, SLC25A22,
ZNF791, ASB7, BCAR3, DCTN6-DT, EP400, CDH8, SEC16A, TMEM106B, APOBEC1, SUMO1, AC015802.4, APTX, WDR43, SSBP1, WDR4, RPS10-NUDT3, ENSG00000251588, PPAT, BTRC, STRIP1, ENSG00000262099, TBC1D5, ENSG00000259474, WRN, TUSC3,
ZNF429, ZCWPW2, LINC01730, SCIN, LINC01910, ENSG00000282996, TM9SF4, AC010271.2, AP001432.1, PERP, LINC01844, IL7R, RPL5P10, AC109462.1, RAB11B, LUZP1, PPP1R12A, AC009061.1, ENSG00000230658, ING3, SMARCAL1, AC067930.1, ENSG00000256646, MARS2, ZNF770,
GMFB, AL360267.1, PPID, SLC46A3, RN7SL174P, VPS37B, ARRB1, ZNF830, MIR4754, RAD54L, SLC39A7, LRRC77P, CCDC73, PC, RDH10, DNMBP, SETBP1, AC242426.2, ZNF232-AS1, TTC9, SMIM35, RUBCN, ENSG00000142539, SRSF3, AP001107.5,
RNASEK, PQBP1, KBTBD8, BCKDHB, SEC22A, ATP5F1B, PMVK, NDUFS7, PPP1R3E, MIR4638, MRPL9, ENSG00000255968, OSBPL7, USP33, MIR3913-1, SEC24C, ZWINT, ENSG00000279689, IGFBP4, RN7SL633P, EOLA1, FBXW4, LOC124902108, AC017067.1, FGF18,
MDH2, MKS1, TM2D2, PRMT5, AEBP1, ENSG00000272801, MED26, PRRT1, ZC2HC1A, TATDN3, L3MBTL1, ARL1, ENSG00000248101, VPS4A, AC034102.3, ESCO1, RANBP1, ARHGAP25, RBM18, ANP32E, ZNF516-DT, ERN1, PDGFD, NOS3, RN7SL408P,
GPR137C, MTND5P33, LINC02983, AC123912.2, ACADSB, TTC6, AC006483.2, AL022328.3, LEMD1, RPL17P26, ENSG00000197943, POT1, RNA5SP216, SOX10, ELAC2, DLG2, AC245140.2, LLPH, FGFR4, DFFA, ELMO1, MVK, AOPEP, SNORC, LOC124900520,
MEGF10, NEK10, VGLL4, PPIAP46, POLR2C, ASXL2, CCDC163, ENSG00000258650, STK3, ENSG00000242444, ENSG00000225727, NDUFB1, PSMD14-DT, STBD1, MYL1, EMG1, ENSG00000224032, ENSG00000197912, ADAMTS7P4, RNVU1-28, GARIN5A, HEPH, FOXG1, BORA, ITGB1BP1,
ENSG00000227198, RFC2, H2AC8, LINC02683, FBXL17, RNU6-1057P, VANGL1, LOC127814295, DNM2, SHKBP1, AP002761.2, AAR2, PLAG1P1, CALCOCO1, FAM32A, FBXO21, FBXL19, ZNF253, KCNMB4, MIGA1, KLHL36, DUSP6, UTP6, ACADM, HRAS,
BCL6, AC008663.1, ENSG00000251061, FOXS1, MIR4519, AP4B1, ENSG00000264187, TRIM35, IFT172, PABIR1, NCBP2, Z98749.1, ENSG00000182621, RXRB, STMP1, CTR9, MORC2-AS1, SCARNA9, LBR, GABRR2, CAMK2D, IFT20, COPG1, HYCC1, ZNHIT2,
RNF13, ERICH5, MRPS18B, HSPB3, SSR3, TSACC, PTMA, ZNF417, SMG9, GSDMD, ANAPC5, CSPP1, TIMM9, NAA16, ENSG00000283253, SPON1, PTH, GRSF1, MCAT, ABCF2, DNAJB13, ENSG00000230710, DLAT, AC048341.2, ZNF514,
ZNF44, AC004771.4, HARS2, LINC02985, IGFL4, SUSD2, WDR1, TTC19, QRICH1, PCNAP4, ENSG00000253242, CYB5R2, GALNT13, ENSG00000255145, AL137071.1, LINC03106, LOC101927018, OR5A2, TAB3, ENSG00000279114, PRPF31, RASAL2, TTC29, TET3, GPI,
SCAT8, ENSG00000237643, LRCH1, MIR8089, HGD, SCD, PRAME-AS, MRPL48, AC093903.1, SMC2, DENND6A, EIF2AK2, RNF11, MNMIP1, CARS2, ELL, PPT2-EGFL8, IQCF1, RNU1-103P, LINC01148, LYN, AAGAB, KMT2A, NIF3L1, LOC105375903,
DUSP21, LUC7L2, MYBPC1, RPSAP31, CCDC162P, HMGN5, SLC7A8, CLEC3B, LASP1, LONRF1, KLF5, AGBL5, MDH1, ZSCAN16-AS1, SNX24, AL139412.1, PAPOLA, SEC61G, AC006238.1, LRRC20, INPP5K, LOC105374989, SAXO5, TOR1AIP1, RNA5SP535,
STT3A, SLC8A1, AC008735.1, POLR2J4, RNF183, NAA40, TSGA10, TTC31, SETX, CABLES2, RACK1, NOP35P1, RPL37A, ENSG00000253172, ENSG00000120341, ANKRD28, AC114488.3, RAPGEF3, OS9, SDK2, KDM4D, FOXD1, RNF149, TUBB4B, PGAP4,
PLPP5, VAMP4, LINC01558, TIGAR, ASCC2, RSBN1, ENSG00000229204, ENSG00000253395, AC004830.2, PPP2R1A, TTF2, TMEM120A, FBXO9, C17orf58, AC022511.1, ITPKB, AC091814.1, AP000487.2, ENSG00000229519, GTPBP3, KIF2B, STX3, SLC2A2, IGF1R, ZNF653,
SLC5A9, MPV17, AC098850.2, KLHL33, IFI27L1, DMXL1, UQCRB, WDR59, CDNF, SP140L, NBPF25P, ARPC2, TENT5C-DT, SLC30A8, ARHGAP24, ENSG00000257657, ALOX5AP, RRAS, PIR, ZNF25-DT, AKAP8L, NUSAP1, ARB2A, DSPP, ZDHHC17,
SRI, PIH1D1, CPVL, FCGR2A, UBOX5, SMCO4, PACSIN1, RUBCNL, FHAD1, H2BC8, TRBV29OR9-2, NR1H4, AC087521.3, EIF5, NFX1, ZNF506, PADI4, CWF19L1, METTL25, ABCA17P, ANXA4, HOXC6, RIOK1, LBHD1, ENSG00000255518,
SNHG3, CXXC5, ENSG00000259404, AC112220.2, UIMC1, ANKRD26, SORL1, PIK3R3, AL163953.1, RPL17P15, NKAP, RABGAP1L-DT, PANK3, EXD2, DBR1, ATG4C, FAM228B, IFTAP, FANCG, H2AC6, SDHAF3, RPL5P26, PRR4, CLSTN1, SEZ6,
PDIA5, AL138995.1, AGO1, PRPF8, WDR54, RCC1L, CCT4, RGS22, ENSG00000258311, LCTL, F8, CRACD, ENSG00000213172, MBNL1, GPR148, ZNF818P, SEC23B, AL132657.1, ENSG00000273299, RPS6KB2, POLR1H, ENSG00000253712, SMARCE1P5, AC079610.1, KCTD20,
CHEK2, NUDCD1, COPS8, TXNIP, MTND5P23, LGALSL, TLR6, SLC12A6, DOK1, AMELY, NSMCE3, OSM, PRLR, ZBED11, PLOD2, AKNA, SLC19A3, CTSO, ENSG00000211674, LINC01247, PEX1, PLAG1, AP001043.1, RNF14, NCBP3,
PRR15, TLN2, ENSG00000250522, BTN2A1, LOC100288637, OAT, ENSG00000218596, SACK1B, ENSG00000249829, SNORA26, AC009961.1, ZNF226, RN7SKP114, TLCD1, MTRR, PACRG-AS3, ZNF724, ZC3H11A, MR1, C8G, PIK3AP1, CPSF4, TCN2, AC087239.1, C1orf174,
ENSG00000236763, ENSG00000272933, SKIDA1, CORO6, STX4, TMEM62, TBK1, TRIM2, CBX6, PPP1R8, VPS4B, AC078852.2, EIF4H, SPIN2B, IGLV6-57, MIR5087, WARS1, LOC105379178, AL358790.1, ITGA5, RNA5SP247, CORIN-AS1, RMND5B, ENSG00000260924, SAR1B,
HDGF, GNB5, ENSG00000217825, ANAPC16, CFAP68, FNDC5, ENSG00000237154, AIMP1, ALDH1A1, LOC107984195, CROCCP2, CALML4, ZNF75D, ZNF443, USP54, LAP3, ENSG00000280304, LOC101927344, PPP3CA-DT, SYT9-AS1, AQP7, IFT88, MRPL13, AC008764.7, TRAF3IP3,
TUBB7P, LOC100422399, SARNP, NEK6, LCMT1, POU2AF1, PCDH12, SIVA1, DCAF11, WWP1-AS1, LINC00667, P2RY6, RNU7-144P, MRPL40, CYB5D1, SPART-AS1, SPATS2L, IMP3, ZNF607, ENSG00000235151, AC060234.3, ENSG00000227585, BTG1, ENSG00000270218, AC015911.2,
RABGGTA, MRPS23, DDX11, HPS4, TBC1D22A, ITPK1, UPF3A, AC016257.1, USP10, WDR36, H2AC7, APOBEC3A, METTL4, CMTM6, IKBKB-DT, ACAD11, LRPPRC, TRMT112, RNU6-1196P, TRIOBP, MIR3688-2, MIR30C1, PGAP1, HYAL3, MRPS10,
ENSG00000259115, RHBDD1, ZBTB38, TRIB1, DICER1, LOC124903372, DDX42, FOCAD, HAUS5, NCAPD2, TNFAIP1, GATAD2A, GFI1B, TBX21, NFIA, CBLL1, ZSCAN31, MSH6, LINC01031, MIR2117HG, FGL1, FKTN-AS1, ERMARD, SNRNP25, ENSG00000281501,
RETREG2, USP36, NMD3, VWA7, ENSG00000176857, SMYD3, COX17, ZNF689, WASHC3, CD151, SPIRE1, ASPM, CACNA1B-AS2, TSPOAP1, RNA5SP531, ERI2, Telomerase-vert, IFT70A, SNORA80B, RPS28, TMEM238L, DCPH1, GARS1, ENSG00000254680, CCDC47

Factor: MAFK (MAF bZIP transcription factor K)
